microRNA set: vitellogenesis (GO:0007296)
Species: Mus musculus
Database: miEAA, GO Annotations indirect mature

microRNAs (20):
- mmu-miR-143-5p
- mmu-miR-15a-5p
- mmu-miR-181a-5p
- mmu-miR-1905
- mmu-miR-1927
- mmu-miR-1953
- mmu-miR-203-3p
- mmu-miR-26a-5p
- mmu-miR-290a-5p
- mmu-miR-292a-5p
- mmu-miR-297a-5p
- mmu-miR-3075-5p
- mmu-miR-324-3p
- mmu-miR-339-5p
- mmu-miR-340-5p
- mmu-miR-345-5p
- mmu-miR-425-5p
- mmu-miR-541-5p
- mmu-miR-758-3p
- mmu-miR-9-5p
